HNRNPF
Homo sapiens, miEAA, miRTarBase mature

microRNAs (90):
hsa-miR-4711-3p, hsa-miR-10a-5p, hsa-miR-4709-3p, hsa-miR-3680-3p, hsa-miR-128-3p, hsa-miR-4698, hsa-miR-4666b, hsa-miR-4775, hsa-miR-7856-5p, hsa-miR-6076, hsa-miR-561-3p, hsa-miR-513c-5p, hsa-miR-139-5p, hsa-miR-19a-3p, hsa-miR-19b-3p, hsa-miR-592, hsa-miR-548aj-5p, hsa-miR-507, hsa-miR-3681-3p, hsa-miR-6514-3p, hsa-miR-548f-5p, hsa-miR-548g-5p, hsa-miR-371b-5p, hsa-miR-10b-5p, hsa-miR-5011-3p,
hsa-miR-3922-5p, hsa-miR-3662, hsa-miR-524-5p, hsa-miR-647, hsa-let-7b-5p, hsa-miR-874-3p, hsa-miR-373-5p, hsa-miR-6811-3p, hsa-miR-92a-3p, hsa-miR-6750-3p, hsa-miR-3616-5p, hsa-miR-888-5p, hsa-miR-7162-5p, hsa-miR-216a-3p, hsa-miR-5585-5p, hsa-miR-488-5p, hsa-miR-5571-5p, hsa-miR-141-3p, hsa-miR-6882-3p, hsa-miR-570-3p, hsa-miR-604, hsa-miR-339-5p, hsa-miR-557, hsa-miR-450b-5p, hsa-miR-590-3p,
hsa-miR-6780a-3p, hsa-miR-371a-5p, hsa-miR-3685, hsa-miR-516a-3p, hsa-miR-372-5p, hsa-miR-7111-3p, hsa-miR-516b-3p, hsa-miR-616-5p, hsa-miR-144-3p, hsa-miR-6842-3p, hsa-miR-505-3p, hsa-miR-155-3p, hsa-miR-4506, hsa-miR-224-5p, hsa-miR-615-3p, hsa-miR-548x-5p, hsa-miR-548ax, hsa-miR-361-3p, hsa-miR-27a-3p, hsa-miR-18a-3p, hsa-miR-6881-3p, hsa-miR-573, hsa-miR-580-5p, hsa-miR-6762-3p, hsa-miR-548ao-5p,
hsa-miR-200a-3p, hsa-miR-1468-3p, hsa-miR-520d-5p, hsa-miR-328-3p, hsa-miR-651-3p, hsa-miR-16-1-3p, hsa-miR-6797-3p, hsa-miR-16-5p, hsa-miR-27b-3p, hsa-miR-539-5p, hsa-miR-101-3p, hsa-miR-214-5p, hsa-miR-302f, hsa-miR-548aw, hsa-miR-514b-5p
